# Melanocytic Nevus Of Skin

Organism: Homo sapiens
Source: Harmonizome dataset DisGeNET Gene-Disease Associations
Set type: disease
Association: gene-disease associations curated from genetic association studies
Measurement: genetic association by data aggregation from genome-wide association and other genetic association studies

Genes (92):
MMP9 NME1 PCBP4 AQP3 EIF4E CKS1B PAG1 ARHGAP24 RBX1 PLIN2 BAP1 GAB2 EIF2S1 EZH2 RIT1 CDKN2A TSPO TP73 CYP24A1 PPP1R13L ZHX2 BRAF MT-CO2 PTEN PHLDA1
MMP1 ESPN MTAP MITF LGALS9 HOXA1 HRAS MSH2 RASSF1 MKI67 METAP2 MCAM AMACR MYC TRPM1 EDN1 TP53 DUSP3 KHDC3L HLA-E XAF1 PRKCB CADM1 DICER1 CDKN2B
BCL2 HIF1A OPN1LW ICAM1 MIB1 GNAQ TYR CTNNBIP1 RAF1 MCM3AP RREB1 SHOX CDKN1A MC1R SLURP1 SOCS1 GH1 NOP14 SLC12A9 VCAN HSP90AA1 CCND1 MAOA DPH3 KDM5B
STS SLC2A1 HSPA8 UBE2C PYCARD HDAC1 STK11 CREBBP CDH1 TERT PTGS2 AQP1 CD44 MAP2 ABCG2 NRAS MIA

Link: https://www.disgenet.org/browser/0/1/0/C3665593
